# ZNF552

Organism: Homo sapiens
Source: miEAA, miRTarBase mature

microRNAs (13):
- hsa-miR-3613-3p
- hsa-miR-664a-5p
- hsa-miR-323a-5p
- hsa-miR-6771-3p
- hsa-miR-876-3p
- hsa-miR-548c-3p
- hsa-miR-4684-5p
- hsa-miR-3675-3p
- hsa-miR-761
- hsa-miR-4794
- hsa-miR-128-3p
- hsa-miR-548m
- hsa-miR-4433b-3p
